lung rudiment mesenchyme
Mus musculus, Alliance of Genome Resources curated wild-type expression

Identifier: EMAPA:36009
Parent terms: is a lung mesenchyme; part of lung rudiment
Child terms with annotated genes: left lung rudiment mesenchyme (7); right lung rudiment mesenchyme (12)
Aspect: anatomical structure

Genes expressed here (3):
- Spry2 (sprouty RTK signaling antagonist 2): (TS17, RNA in situ) PMID:11287183
- Slitrk6 (SLIT and NTRK-like family, member 6): (TS19, RNA in situ) PMID:14643680
- Osr1 (odd-skipped related transcription factor 1): (TS19, RNA in situ) PMID:16223478; (TS15, knock-in reporter) PMID:16223478; 1 more

Further genes annotated to more specific terms (12):
Aldh1a2, Col18a1, Epha4, Fgf10, Foxf1, Hoxa1, Hoxa5, Hoxb8, Nr2f2, Ntn1, Ptch1, Spry4
